positive regulation of ferroptosis
Gallus gallus, Gene Ontology annotations

Any process that activates or increases the frequency, rate or extent of ferroptosis.

Identifier: GO:0160020
Parent terms: is a positive regulation of programmed cell death; is a regulation of ferroptosis
Regulates: positively regulates ferroptosis
Aspect: biological process
Evidence codes: IBA biological aspect of ancestor; IEA electronic annotation

Genes annotated directly (1):
- TMEM164 (transmembrane protein 164): involved in, IBA; IEA

Genes annotated directly: involved in, IEA (7):
SMURF2 DHCR7 ACSL4 LAMP2 KCTD10 HDAC3 HSPA8
